GO term: aspartic-type endopeptidase inhibitor activity
Species: Rattus norvegicus
Database: Gene Ontology annotations
Description: Binds to and stops, prevents or reduces the activity of aspartic-type endopeptidases.
Identifier: GO:0019828
Parent terms: is a endopeptidase inhibitor activity
Aspect: molecular function
Evidence codes: IEA electronic annotation; ISO sequence orthology

Genes annotated directly (6):
- Crb2 (crumbs cell polarity complex component 2): enables, ISO
- Bin1 (bridging integrator 1): enables, IEA; ISO
- Gapdh (glyceraldehyde-3-phosphate dehydrogenase): enables, ISO
- Prnp (prion protein): enables, IEA; ISO
- Wfdc2 (WAP four-disulfide core domain 2): enables, ISO
- Sorl1 (sortilin related receptor 1): enables, IEA; ISO
